# olefinic compound metabolic process

Organism: Rattus norvegicus
Source: Gene Ontology annotations
Aspect: biological process
Evidence codes: IEA electronic annotation

The chemical reactions and pathways involving an olefinic compound, any compound which contains a carbon-carbon double bond (aka C=C).

Genes annotated directly (1):
- Cyp21a1 (cytochrome P450, family 21, subfamily a, polypeptide 1): involved in, IEA

Further genes annotated to more specific terms (183):
AABR07054614.1 Abca4 Adh1c Adh4 Adh6 Adh6a Adh7 Afp Ahr Akr1b1 Akr1b10 Akr1b15 Akr1c1 Akr1c12 Akr1c12l1 Akr1c13 Akr1c14 Akr1c19 Akr1c2 Akr1c3 Aldh1a1 Aldh1a2 Aldh1a3 Aldh8a1 Alox12
Alox12b Alox12e Alox15 Alox15b Alox5 Aloxe3 Awat2 Bco1 Bco2 Bdkrb1 Cacna1h Cel Ces1a Ces1c Ces1d Ces1dl1 Ces1e Ces1f Ces2a Ces2c Ces2e Ces2el1 Ces2f Ces2h Ces2i
Ces2j Cesl1 Cthrc1 Cyp11a1 Cyp11b1 Cyp11b2 Cyp11b2l1 Cyp11b3 Cyp17a1 Cyp19a1 Cyp1a1 Cyp1a2 Cyp1b1 Cyp2a1 Cyp2a2 Cyp2a3 Cyp2b1 Cyp2b12 Cyp2b14 Cyp2b15 Cyp2b2 Cyp2b21 Cyp2b3 Cyp2c11 Cyp2c12
Cyp2c13 Cyp2c22 Cyp2c23 Cyp2c24 Cyp2c55 Cyp2c6 Cyp2c6v1l1 Cyp2c7 Cyp2c7l1 Cyp2d1 Cyp2d2 Cyp2d3 Cyp2d4 Cyp2d5 Cyp2e1 Cyp2f4 Cyp2g1 Cyp2j3 Cyp2j4 Cyp2s1 Cyp2t1 Cyp2u1 Cyp3a2 Cyp46a1 Cyp4a1
Cyp4a2 Cyp4a2l1 Cyp4a3 Cyp4a8 Cyp4f1 Cyp4f18 Cyp4f4 Cyp4f40 Dagla Daglb Dapl1 Dgat1 Dgat2 Dhrs2 Dhrs3 Dhrs4 Dhrs7 Dhrs9 Ednrb Ephx1 Ephx2 Fabp1 Fads1 Gpx1 Gpx4
Grin1 Gsta1 Gstm2 Gstm7 Gstp1 Hpgds Hsd11b2 Hsd17b1 Hsd17b3 Hsd17b6 Hsd3b1 Hsd3b5 Inhba Lipe LOC103691092 LOC120098584 LOC134485234 Lrat Mapk3 Mgll Pla2g2f Pla2g4a Plb1 Pnlip Pnpla2
Pnpla4 Pnpla8 Prxl2b Ptgds Ptges Ptges2 Ptges3 Ptgis Ptgs1 Ptgs2 Rbp1 Rbp2 Rbp4 Rdh10 Rdh11 Rdh12 Rdh13 Rdh14 Rdh16 Rdh7 Rdh8 Retsat Rpe65 Scnn1b Sco1
Scp2 Sdr16c5 Sigmar1 Sphk1 Srd5a1 Srd5a2 Stard3 Stat5b

Identifier: GO:0120254
Synonyms: alkene substituted compound metabolic process; alkene substituted compound metabolism
Parent terms: is a metabolic process
Child terms with annotated genes: arachidonate metabolic process (84); aldosterone metabolic process (7); cortisol metabolic process (8); progesterone metabolic process (19); retinol metabolic process (63); retinal metabolic process (18); linoleic acid metabolic process (20); olefinic compound biosynthetic process (18); olefinic compound catabolic process (2); olefin metabolic process (1)
